Organism: Homo sapiens
Source: Enrichr library DisGeNET
Set type: genes associated with a disease
Resource: https://www.disgenet.org

Genes (66):
- ABCB6 (ATP binding cassette subfamily B member 6 (LAN blood group))
- ABO (ABO, alpha 1-3-N-acetylgalactosaminyltransferase and alpha 1-3-galactosyltransferase)
- ADAM7 (ADAM metallopeptidase domain 7)
- AHR (aryl hydrocarbon receptor)
- ANGPT1 (angiopoietin 1)
- ANXA7 (annexin A7)
- APOE (apolipoprotein E)
- BSG (basigin (Ok blood group))
- CCR5 (C-C motif chemokine receptor 5)
- CD44 (CD44 molecule (IN blood group))
- CD55 (CD55 molecule (Cromer blood group))
- CD81 (CD81 molecule)
- CD9 (CD9 molecule)
- CHP1 (calcineurin like EF-hand protein 1)
- CSF2 (colony stimulating factor 2)
- CSH2 (chorionic somatomammotropin hormone 2)
- CXCL10 (C-X-C motif chemokine ligand 10)
- CXCR3 (C-X-C motif chemokine receptor 3)
- CYP2B6 (cytochrome P450 family 2 subfamily B member 6)
- DHPS (deoxyhypusine synthase)
- DNAJC5 (DnaJ heat shock protein family (Hsp40) member C5)
- EIF5A (eukaryotic translation initiation factor 5A)
- ENOSF1 (enolase superfamily member 1)
- ERCC8 (ERCC excision repair 8, CSA ubiquitin ligase complex subunit)
- FCGR2A (Fc gamma receptor IIa)
- FCGR2B (Fc gamma receptor IIb)
- FCGR2C (Fc gamma receptor IIc (gene/pseudogene))
- FLT3LG (fms related receptor tyrosine kinase 3 ligand)
- HAMP (hepcidin antimicrobial peptide)
- HSPA9 (heat shock protein family A (Hsp70) member 9)
- HTN3 (histatin 3)
- ICAM1 (intercellular adhesion molecule 1)
- IFNA1 (interferon alpha 1)
- IFNA13 (interferon alpha 13)
- IFNG (interferon gamma)
- IGHG3 (immunoglobulin heavy constant gamma 3 (G3m marker))
- IL10 (interleukin 10)
- IL12B (interleukin 12B)
- IL17A (interleukin 17A)
- IL23A (interleukin 23 subunit alpha)
- IL4 (interleukin 4)
- IL6 (interleukin 6)
- LMLN (leishmanolysin like peptidase)
- MECP2 (methyl-CpG binding protein 2)
- MSMB (microseminoprotein beta)
- MST1 (macrophage stimulating 1)
- MYD88 (MYD88 innate immune signal transduction adaptor)
- NRSN1 (neurensin 1)
- PIK3CG (phosphatidylinositol-4,5-bisphosphate 3-kinase catalytic subunit gamma)
- PNP (purine nucleoside phosphorylase)
- PPP1R14B (protein phosphatase 1 regulatory inhibitor subunit 14B)
- RAG2 (recombination activating 2)
- RECQL4 (RecQ like helicase 4)
- SYVN1 (synoviolin 1)
- TLR2 (toll like receptor 2)
- TLR4 (toll like receptor 4)
- TLR6 (toll like receptor 6)
- TLR9 (toll like receptor 9)
- TM7SF2 (transmembrane 7 superfamily member 2)
- TMED2 (transmembrane p24 trafficking protein 2)
- TMPRSS13 (transmembrane serine protease 13)
- TNF (tumor necrosis factor)
- TNFSF13B (TNF superfamily member 13b)
- TPPP (tubulin polymerization promoting protein)
- TSPAN32 (tetraspanin 32)
- VDR (vitamin D receptor)

Gene set: Parasitemia
